Gene list: Ichthyosis Bullosa of Siemens
Species: Homo sapiens
Database: Enrichr library DisGeNET
Set type: genes associated with a disease
Resource: https://www.disgenet.org

Genes (11):
BDNF HTR2A KRT1 KRT2 KRT80 LCT MIR342 SLC6A4 TNF TNFSF15 TRPV1
